GO term: cellular response to calcium ion
Species: Mus musculus
Database: Gene Ontology annotations
Description: Any process that results in a change in state or activity of a cell (in terms of movement, secretion, enzyme production, gene expression, etc.) as a result of a calcium ion stimulus.
Identifier: GO:0071277
Synonyms: cellular response to Ca2+ ion
Parent terms: is a response to calcium ion; is a cellular response to metal ion
Child terms with annotated genes: cell motility in response to calcium ion (1)
Aspect: biological process
Evidence codes: IBA biological aspect of ancestor; IDA direct assay; IEA electronic annotation; IGI genetic interaction; IMP mutant phenotype; ISO sequence orthology; ISS sequence or structural similarity

Genes annotated directly (43):
- Abcc9 (ATP-binding cassette, sub-family C member 9): acts upstream of or within, IMP PMID:20935152; IDA PMID:24037327; IMP PMID:24037327
- Adcy8 (adenylate cyclase 8): involved in, ISS; ISO
- Add1 (adducin 1): involved in, IDA PMID:25978380; ISO
- Adgrv1 (adhesion G protein-coupled receptor V1): acts upstream of or within, IDA PMID:24191038 | involved in, IBA
- Akap5 (A kinase anchor protein 5): acts upstream of or within, IMP PMID:23259949
- Akt1 (Akt serine/threonine kinase 1): acts upstream of or within, ISO
- Capn3 (calpain 3): involved in, IDA PMID:20460380
- Carf (calcium response factor): involved in, ISS; ISO
- Cpne1 (copine I): involved in, IBA; ISO
- Cpne2 (copine II): involved in, IMP PMID:21087455; IBA; IEA
- Cpne3 (copine III): involved in, ISS; IBA; IEA; ISO
- Cpne6 (copine VI): involved in, IMP PMID:21087455; IBA
- Cpne7 (copine VII): involved in, IBA; IEA; ISO
- Crhbp (corticotropin releasing hormone binding protein): involved in, IDA PMID:15976007
- Fos (Fos proto-oncogene, AP-1 transcription factor subunit): acts upstream of or within, IDA (occurs in keratinocyte; occurs in epidermis) PMID:19365557
- Fosb (Fos B proto-oncogene, AP-1 transcription factor subunit): acts upstream of or within, IDA (occurs in keratinocyte; occurs in epidermis) PMID:19303854
- Jun (Jun proto-oncogene, AP-1 transcription factor subunit): acts upstream of or within, IDA (occurs in keratinocyte) PMID:19303854; IDA (occurs in epidermis) PMID:19303854 | involved in, IEA
- Junb (jun B proto-oncogene, AP-1 transcription factor subunit): acts upstream of or within, IDA (occurs in keratinocyte; occurs in epidermis) PMID:19303854 | involved in, IEA
- Jund (jun D proto-oncogene, AP-1 transcription factor subunit): acts upstream of or within, IDA (occurs in keratinocyte) PMID:19303854 | involved in, IEA
- Kcnb1 (potassium voltage gated channel, Shab-related subfamily, member 1): involved in, ISO; IEA
- Kcnh1 (potassium voltage-gated channel, subfamily H (eag-related), member 1): involved in, ISS; ISO
- Kcnq2 (potassium voltage-gated channel, subfamily Q, member 2): acts upstream of or within, IDA PMID:23259949
- Kcnq3 (potassium voltage-gated channel, subfamily Q, member 3): acts upstream of or within, IDA PMID:23259949
- Krt10 (keratin 10): acts upstream of or within, IDA PMID:19303854
- Lce1d (late cornified envelope 1D): acts upstream of or within, ISO PMID:11698679
- Mcoln1 (mucolipin 1): involved in, IMP PMID:29019981
- Mef2a (myocyte enhancer factor 2A): involved in, ISS; ISO; IEA
- Mef2c (myocyte enhancer factor 2C): involved in, IDA PMID:15998798
- Micu1 (mitochondrial calcium uptake 1): acts upstream of or within, ISO | involved in, IEA; ISO
- Mylk (myosin, light polypeptide kinase): acts upstream of or within, IDA PMID:18524939
- Ncstn (nicastrin): acts upstream of or within, IMP PMID:24889619
- Neurod2 (neurogenic differentiation 2): involved in, IDA PMID:16504944
- Nfatc1 (nuclear factor of activated T cells, cytoplasmic, calcineurin dependent 1): acts upstream of or within, IDA PMID:23259949
- Nfatc2 (nuclear factor of activated T cells, cytoplasmic, calcineurin dependent 2): acts upstream of or within, IDA PMID:23259949
- Nfatc3 (nuclear factor of activated T cells, cytoplasmic, calcineurin dependent 3): acts upstream of or within, IDA (occurs in mast cell) PMID:23219532
- Pkd2 (polycystin 2, transient receptor potential cation channel): involved in, IMP PMID:27760766
- Ppif (peptidylprolyl isomerase F (cyclophilin F)): involved in, IMP PMID:15800626; IMP PMID:15800627; IMP PMID:16103352
- Prkaa1 (protein kinase, AMP-activated, alpha 1 catalytic subunit): involved in, IGI with Prkaa2 (occurs in axon; occurs in hippocampal neuron; occurs in dendrite; occurs in hippocampal neuron; occurs in neuronal cell body) PMID:25788287; ISO; IEA
- Prkaa2 (protein kinase, AMP-activated, alpha 2 catalytic subunit): involved in, IGI with Prkaa1 (occurs in axon; occurs in hippocampal neuron; occurs in dendrite; occurs in hippocampal neuron; occurs in neuronal cell body) PMID:25788287; ISO; IEA
- Slc25a23 (solute carrier family 25 (mitochondrial carrier; phosphate carrier), member 23): acts upstream of or within, IMP PMID:23344948
- Smdt1 (single-pass membrane protein with aspartate rich tail 1): acts upstream of or within, ISO
- Syt1 (synaptotagmin I): involved in, ISS; ISO; IEA
- Tuba1a (tubulin, alpha 1A): involved in, IDA PMID:27793670

Genes annotated directly: involved in, ISS (5):
Guca1a Adcy1 Ryr3 Dpep1 Ryr1

Genes annotated directly: involved in, ISO (9):
- Nrxn1 (neurexin I)
- Wnk1 (WNK lysine deficient protein kinase 1)
- Mapt (microtubule-associated protein tau)
- Plcd1 (phospholipase C, delta 1)
- Crp (C-reactive protein, pentraxin-related)
- Asph (aspartate-beta-hydroxylase)
- Nlgn1 (neuroligin 1)
- Itpkb (inositol 1,4,5-trisphosphate 3-kinase B)
- Alox5ap (arachidonate 5-lipoxygenase activating protein)

Genes annotated directly: involved in, IEA (7):
- Edn1 (endothelin 1)
- Eef2k (eukaryotic elongation factor-2 kinase)
- Endog (endonuclease G)
- Inhbb (inhibin beta-B)
- Rasa4 (RAS p21 protein activator 4)
- Rasal1 (RAS protein activator like 1 (GAP1 like))
- Wnt5a (WNT family member 5A)

Genes annotated directly: involved in, IEA; ISO (9):
- Acer1 (alkaline ceramidase 1)
- Braf (B-Raf proto-oncogene, serine/threonine kinase)
- Clic4 (chloride intracellular channel 4)
- Iqgap1 (IQ motif containing GTPase activating protein 1)
- Lgmn (legumain)
- Micu2 (mitochondrial calcium uptake 2)
- Micu3 (mitochondrial calcium uptake family, member 3)
- Plcg2 (phospholipase C, gamma 2)
- Rasgrp2 (RAS, guanyl releasing protein 2)

Genes annotated directly: involved in, ISS; IEA; ISO (10):
- Smpd1 (sphingomyelin phosphodiesterase 1, acid lysosomal)
- Slc25a24 (solute carrier family 25 (mitochondrial carrier, phosphate carrier), member 24)
- Chp2 (calcineurin-like EF hand protein 2)
- Ect2 (epithelial cell transforming 2)
- Itpkc (inositol 1,4,5-trisphosphate 3-kinase C)
- Hpca (hippocalcin)
- Scn5a (sodium channel, voltage-gated, type V, alpha)
- Itpka (inositol 1,4,5-trisphosphate 3-kinase A)
- Alox15 (arachidonate 15-lipoxygenase)
- Trpm2 (transient receptor potential cation channel, subfamily M, member 2)

Genes annotated directly: involved in, IBA (4):
- Cpne5 (copine V)
- Cpne4 (copine IV)
- Cpne9 (copine family member IX)
- Cpne8 (copine VIII)

Further genes annotated to more specific terms (1):
- Spag16 (sperm associated antigen 16)
